Organism: Homo sapiens
Source: Harmonizome dataset PFOCR Pathway Figure Associations 2024
Set type: pathway
Association: protein-pathway associations extracted from figures in published literature
Measurement: association by literature curation

Genes (7):
- TSC1 (TSC complex subunit 1)
- PDK1 (pyruvate dehydrogenase kinase 1)
- TSC2 (TSC complex subunit 2)
- LDHA (lactate dehydrogenase A)
- MTOR (mechanistic target of rapamycin kinase)
- PGK1 (phosphoglycerate kinase 1)
- HK2 (hexokinase 2)

Gene list: PMC2654353__F5
From nutrients to HIF and from HIF to metabolism (Pathway Figure Optical Character Recognition, )
Study: PMC2654353
Link: https://pfocr.wikipathways.org/figures/PMC2654353__F5.html
